Gene list: anterior nuclei
Species: Mus musculus (genes given as human orthologs)
Database: Harmonizome dataset Allen Brain Atlas Adult Mouse Brain Tissue Gene Expression Profiles
Set type: tissue
Association: gene-tissue associations by differential expression of gene across tissues
Measurement: gene expression by in situ hybridization

High expression (613):
MIEF2, RSPO1, MYO5C, CCDC125, EPO, MEFV, MGST2, INPP4B, TXNDC8, RBFOX1, SYT6, PAX1, NANOS3, CRLS1, PHLPP1, IGF1R, HNRNPH3, IFNB1, PROM2, NFATC1, GABRB2, DUOX1, NDOR1, MRPL41, CALR,
FLNB, DDAH1, LOXL2, FRYL, IGSF9B, P2RY1, COL25A1, HESX1, CCDC134, CYB5R2, PROX1, ZMAT4, TMEM131, WWC1, FAM91A1, MRPS28, OR4K5, CHRNA4, SAMD5, ID4, LAMP2, AWAT2, AMPD1, MOSPD2, CFAP95,
GSS, HIRA, CERS4, TRPM6, PHKA2, ZIC4, CCDC169-SOHLH2, MUSK, CFAP161, B9D1, PRPS2, SLC1A2, PLEKHG1, RUFY2, RRAD, STARD10, NANOS1, CTNNB1, ZNF579, GJC1, ADGRG7, TLK2, ATP7A, PCOLCE2, TAGAP,
CCDC136, IAH1, BMAL1, LEF1, RBM27, TRPV4, EVA1B, TIMP2, TLN2, NAA30, CFAP126, MICAL3, CABCOCO1, CD3D, CNTN4, SPAG8, CHST10, AMOTL1, ACACB, OR6N1, FHDC1, IGFBP5, DCUN1D3, ARHGEF5, FAM151B,
L1CAM, CFAP70, MICAL2, BBS9, CFAP43, ST6GALNAC2, FAM229B, AK9, ZNF605, GULP1, RRM2, MAP3K8, TSSK4, TSHR, CLMN, PTER, SLC39A13, RAB11A, KRT18, REPS2, PNP, ANAPC7, STXBP4, SLC23A2, KLK7,
CEP152, FITM1, NIN, PCOLCE, F2R, DNALI1, MRGBP, RNF220, XRRA1, PTPN4, PPP1R9B, LAMC3, KLHL11, SORCS3, SNTB1, PTPN3, AQP1, TGIF2, MFRP, DNAI2, EBI3, NEB, NCDN, SLC16A2, DBI,
OSBPL3, TEKT5, OSBPL5, TNFAIP8, LTN1, TSNAXIP1, HLTF, USF3, OR4N5, NECAB1, LOC100652824, TMEM107, LOC100505767, MCUB, CORO1B, ZFAND6, SLC39A12, ARL5C, BLTP3B, GRK5, LPO, PRR32, NECTIN4, EPS8L2, TNFSF8,
SHC1, TEKT1, STRAP, SPATA25, CDNF, NID2, ANKUB1, SAYSD1, CLEC4D, GPX1, C10orf53, TIFA, POU5F2, HENMT1, AKR1E2, POLB, TSGA10, EFHC2, ITSN1, HVCN1, PRKCD, TP53I13, LOC100506944, ZMYND10, COL8A2,
ZAN, GRID2IP, PEAK1, PRKCH, PRLR, NDRG1, TMEM72, GKN2, TTC21A, LY6G6C, COL2A1, DNAI1, EML3, DNAAF3, RAMP3, ITGB2, OLR1, CNMD, TRIOBP, POLR3B, MTA2, FOXA2, LRTM2, JAM3, TBC1D21,
PCSK2, KPNA2, CD55, DNAH2, GGH, SEPTIN10, ANKRD2, CAPSL, SESN2, GPX8, HIP1R, PPP4R4, CTSC, CLDN2, RBM47, OXSR1, ISM1, ARHGAP42, NXPE4, MARCO, AVPI1, TAB3, VCP, FLNA, IRAG2,
ADH1C, SMAD2, CACNA1G, PPFIBP2, ATP11C, COL27A1, TMEM163, YBEY, TIMP3, ARHGEF40, STEAP1, SLC31A1, SP2, ENDOU, CBX4, VWC2, POLR1G, TTC36, GRM1, FAR2, CLEC14A, PPFIBP1, LRP6, DLEC1, TRPV2,
NPL, KCNC2, ECRG4, PTGES3L, HOATZ, MB21D2, RIN3, TMEM8B, KIF9, MSL1, ERGIC2, ANKRD44, INPP5A, RNASET2, CEND1, LRRC46, CD9, COASY, OR4E2, FYB2, CCDC184, TOGARAM2, SPA17, PANK1, PAXX,
PAPPA2, PDLIM4, TM4SF1, MGAT5B, LHFPL6, KCNJ12, TOM1, PPP2R5D, MARCHF10, FBXO36, SMIM20, AFAP1, SGK1, UNC80, ARL8A, MOB1A, S100A1, RARRES2, ZFP91, MRO, ATP11A, SERPINH1, CALML4, C2orf81, NTAQ1,
RASL11A, MTHFS, DOCK6, TMEM232, CTNND1, AP4M1, CFAP44, FABP5, TTR, THBS1, AK7, LUC7L2, SUV39H2, NRN1L, IRF8, RAB3C, SH3D19, ERO1B, RIT1, WFDC2, EGR4, SIM1, FIRRM, IDH2, S100A13,
TTLL7, PMVK, RAB37, HPGD, ATP2C1, TBCK, PDP1, DYNLRB2, NPC2, LAMA5, GABRD, PIGY, NTNG1, GPR12, SLC4A3, ZCCHC3, SSUH2, OR14J1, HSPG2, CA14, CAPN5, OCA2, DRC7, TTC14, SNRNP35,
PALM2AKAP2, EQTN, CA12, GTF2IRD1, CIMIP4, PAQR5, H1-2, HSPBAP1, EPB41L4B, FAM221B, PLGRKT, SNAPC3, ORMDL2, LIMD1, LRRC36, MMP2, SLC26A11, UQCC2, SORBS3, FAH, TTLL10, SLC45A1, LMNTD2, RAPGEF3, DYNC1H1,
ADAM12, STOML3, MIF4GD, LOC101929327, ATP10A, CACNA1C, SHC3, IQCE, MED16, SCARF1, CPNE7, A4GALT, USP2, CLDN1, FOXD2, SLC15A5, CDHR4, C1orf174, LGALS3BP, PGK1, AKAP14, BRME1, TNFSF14, TGFBR2, GALNT17,
COL12A1, ACTRT3, ARMC3, ECHDC2, CECR2, DNAJC4, SLC13A4, GNB3, GLI2, LY6G5B, RNF145, RAB5A, EFHC1, PARP4, PBXIP1, RASSF3, CDK18, BLOC1S1, XKR9, STUM, ENOX1, RORA, EML1, RTTN, SLC5A8,
C1QL4, ADGRA1, HRH3, ACYP1, GBE1, MAOB, ERCC4, ACAA2, FKBP9, GSN, SLC17A6, NUPR2, ESYT2, IRS2, PHLDA1, CHST11, HFM1, KCNK15, MAP3K19, NIPSNAP2, RNF180, SHISAL1, ZNF804A, GEMIN6, KCNS2,
MBIP, CSRP2, MTHFD1, GRK1, CLSPN, CNNM1, ARAF, CAB39L, GLIPR2, SCARB1, C6orf163, SGMS2, TCF7L2, HR, MAP3K9, RGS20, SERBP1, RDH5, SYNPO2L, LSS, NAV2, MMP14, GPC1, ACE, STK11,
PHKA1, GAST, CENPC, RANBP10, SLITRK6, NEK1, TRPM3, SAXO4, RNASE6, MAN2B2, VANGL1, KLF6, PRR15, UGT2B7, ZAP70, DRC11, ABCA9, DNAH6, FOXM1, HAAO, CFAP157, ABHD12B, CFD, EPHA1, PLTP,
DNAH12, VWA3B, GBX2, RELCH, PPP1R37, VAMP7, ODAD2, ZNF800, RIMS2, FGD4, MYRIP, TMEM245, RORB, LARGE2, SPATS2, MORC4, MICOS13, SIK3, SLC12A4, BAZ2A, MSX1, GABRA4, SMIM5, FSIP1, QRICH2,
DSG4, DAZ2, FIGN, SLC1A1, COBLL1, ARL13A, CREG1, EIF1AY, SUCLG2, GPR4, ZWILCH, LBR, PPP2R5B, RASEF, ZFHX3, EPHA10, LRCOL1, MXRA8, OPN4, MAPK15, GLB1L2, CDC42EP4, POLD4, SEMA7A, RIMS3,
VWA3A, CCL25, ALAS1, STARD6, VSIG10, UROS, USP15, SLC43A3, NWD1, TBX19, IL10RA, STK39, NEURL2, RCSD1, TRPM5, SPAG16, RFX2, ATXN7L2, GNAT3, IGFBP2, NHERF1, TREML2, BHLHE40, CD63, ABCA4,
CHRNA9, NSMF, COL9A3, ASPSCR1, THEM5, ID1, SEL1L3, DYDC1, BAHCC1, PHF5A, FPGS, GSTO2, FOXR1

Low expression (544):
PRSS12, GFPT2, LYSMD3, ADA, MAML3, TRIB2, BEST2, VMO1, PSMA8, LDOC1, ACKR1, RNF40, MAT1A, SZT2, GBP5, CHRD, RBL1, PABPC4, SLC4A7, SYN3, CDKN2B, RASSF1, XIRP1, DCAF4, MTF2,
FGR, GJD2, MYSM1, KLK3, ZNF606, CNGA2, NRAP, CDX2, MSR1, MBNL3, KCNC4, VARS2, SLC52A2, GPR85, ARL5B, ADGRL2, ART5, KPNA3, DOK5, ZP2, APOA2, ZG16, RPP25, SEPTIN14, ABCC9,
HSD17B2, P3H1, TRMT9B, CABP7, TAF4B, CLN3, TBATA, NAA60, ENOX2, MSRB2, GLYCTK, MRPS18C, NEGR1, ADAM7, ETAA1, TNNI3, MPL, DPAGT1, WASHC5, IL20RB, GRPR, MAGEH1, PPM1D, SFRP1, CRHR1,
DCAF17, RPS19, SLC35F5, PENK, PFKFB2, ADAMDEC1, PPP1R7, PPIP5K2, POLD2, FIGNL1, STAC2, LYZL1, FHIT, REX1BD, MAP4K1, TAF1D, RWDD2B, ATP12A, CDK5, UNCX, ERP29, EPHB4, HPX, SLC22A16, MPP4,
MOGAT2, RECQL4, RLN3, ZSWIM3, MSTN, HDAC10, FOXB1, CAMK2G, LMNB2, TFAP2A, PARM1, PIN4, BNIP3, RYR2, MTHFD2, NUP42, FRZB, ACOT8, TRDN, PGAP1, MUC13, BRD8, SLC14A2, SOAT2, HARS1,
ASPHD2, ADRA1A, GALNT15, POMK, COQ4, PPP2R2B, CBX3, TMEM219, GFM2, BRICD5, ACP3, C1D, FGB, CST5, ALG14, VIL1, MUC6, WASHC4, NRAS, GTF2H2, RNF128, SLC26A8, RNF138, SCRG1, MCTP1,
PGGHG, ELMOD1, L3MBTL4, TSC1, MYO1G, GREM2, RBCK1, INTS7, LOXL4, CDK1, CCNH, CYBC1, VPS26B, SGCD, APOC2, MED9, SRGAP3, IRAK4, LRRC69, PLA2G2C, TMCC3, GNPTAB, FHL5, TMEM128, ZNF438,
MCRIP2, USP42, GNAZ, CDC14B, GORASP1, SLC38A7, ITFG1, KCNV2, ARMCX5, CNOT4, COL4A2, TCERG1, RDH12, STX12, SPON2, TMA16, GRXCR2, CD274, TRIB1, C1orf21, HIF1AN, ZNF24, PDE3B, TMOD4, ETV6,
EFCAB7, ILF2, IZUMO1R, ZNF623, TLE6, SDR16C5, TRAF3IP3, OVCA2, ALKBH4, RBMX2, SDHAF3, PHOX2B, SLC10A6, CD300LF, AURKC, LRIT2, C5orf63, ASCC3, GINS4, ZZZ3, POC5, SERPINI1, RNF208, BCAS2, NUTF2,
PCSK1, LRP11, XRCC2, PDZRN3, CEL, UNC119, ARL1, CAPN9, LAIR1, MEGF10, NTN3, TMPRSS6, TRIQK, ANGPTL1, FSCN2, NUFIP1, DPYSL4, TLE1, MAST4, IL17D, CLDND1, TMEM240, HEMK2, SSBP2, ZNF691,
BIRC2, PHF6, HBEGF, KDM8, GABRP, FBXW5, HCRTR2, POLR2C, PFKFB1, YKT6, DEGS2, ABI2, CRYBB1, GSPT2, STC2, GUCY2F, TLX1, SH3BP5, ATP5IF1, LMO1, ZBTB14, TSGA10IP, KLK5, DSC3, GAB3,
CPT1C, NPTX1, ENTPD6, BCL10, BTK, RAX, GPR35, INTS8, FGF4, AASDHPPT, GUCA1B, ILKAP, EFHD1, CHCHD5, ME2, AMZ1, NAA20, WNT7A, AMY2B, PADI4, MRPL44, DGKD, TAL2, LHX4, SYNE4,
DNAJC16, SYNC, CCN1, ADAT2, TMEM9B, MCM3AP, CRIP3, SLC5A11, ESM1, NFXL1, CCRL2, SLC9A6, EIF1AD, PRMT9, PNLIP, PELI3, CDH18, IQCH, CCN3, APLNR, PWP1, NDST3, FAM135B, ZNF202, AOC2,
PIM2, PLEK2, CYB561A3, SMG5, CYP27B1, IL2RB, ALDH1L2, ATP4A, PRMT2IP, GPX6, TESMIN, FRRS1, USP16, PARD3, TRAF7, KLHL15, LOC100129361, PIN1, NFIL3, PAGR1, IGHMBP2, GABRG2, MED8, RRM2B, PAX6,
SHISA2, F2RL2, OPN1SW, GMFB, NSMCE1, TRPC7, NCAM2, ASB2, SLC25A36, KCNK13, DPH2, RNF139, TRPC5, ZDHHC13, SLC39A6, TRMT6, SRPRA, TRIR, ASB6, RETN, PDLIM1, MRGPRF, PDZK1, GMPS, LRMDA,
CSNK2B, SYT12, CPN2, SLC5A7, PEX14, COL19A1, STX19, SMS, TGIF2LX, EML4, SOCS5, ZZEF1, THOP1, CDH23, MIS18BP1, KPNA1, EML6, ZMYM1, BBS10, TYR, PCDHB14, ELF2, IL16, MELK, RNF185,
PFKFB3, MBTD1, AKR1B10, STKLD1, WASHC1, KCNU1, PRMT7, BIK, TMEM117, TRAPPC2L, SERPINA3, RCL1, SPNS2, SCAPER, UBQLN1, ZBTB46, ARHGEF19, TIMD4, CCDC63, TCFL5, RHCG, PXYLP1, ALPG, MANBAL, ELL3,
C2orf68, POLR1H, ETV3, UTF1, TLR2, GLMN, IAPP, TMEM218, FUNDC1, NAA15, THBD, AMELY, CNTNAP4, DNAJB12, OR52I2, ZNF608, ZBTB11, CRISPLD1, PMS2, ANKMY2, RCAN1, FGL2, GPT, RAB2A, DHRS7C,
MYBPC2, INSYN2A, P2RY6, CD3E, OR51F2, CRADD, GSE1, GAB2, OR1N2, HPS4, MTF1, INVS, SGPP1, MTCL3, RAB29, PCDHGA1, LZTFL1, SEPTIN6, RNPEPL1, TCL1A, NRCAM, RBM4B, HSCB, MRPL11, ABCB10,
HTRA1, ACTG1, PIEZO2, EPB41L5, DHX34, GOLPH3L, FGF20, TMED5, STX1B, PSMD7, TRIM2, PXN, DOP1B, POLR2B, CRISP2, COL7A1, MEGF8, PRPF3, DUOXA1, ACTR3, NPNT, IRGC, TICAM2, YWHAB, RGS18,
NAA10, PIGC, WDR18, GPR171, GPR149, AGTR1, DMBX1, SKI, IHH, ZNF641, VASH1, DHH, RMC1, STX7, VGLL4, COL11A1, ALLC, FLI1, TRPA1, GMDS, TRA2A, DKKL1, TMEM143, ABLIM2, RND3,
FAM78B, PIK3R1, SLAMF6, LY9, APLP1, COG5, IL38, UBE2G2, ROBO2, IL34, NLRP3, CACYBP, GRIPAP1, SBNO1, FIMP1, KLHL1, UBR1, OLFML2B, SLC47A1
